ZNF28 (zinc finger protein 28)
Homo sapiens, ChEA3 tissue library, retina

Content: genes co-expressed with the factor in samples of this tissue

Co-expressed genes (300):
ZNF813, ZNF766, ZNF347, PDP2, ZNF70, ALG13, ZNF527, ZNF426, DUSP18, ZNF826P, PEX26, ZNF383, ZNF665, ZNF284, ZNF674, UGT8, RPL23AP82, ZNF613, ZNF225, ZNF562, C5orf22, ZNF585B, GPR82, ZNF114, CCL28,
XPNPEP3, ZNF321P, SLC35D4, CFLAR, RP3-449O17.1, ZNF850, ZNF814, TAF8, TPM3P9, ZNF554, ZNF234, ZNF430, ZNF8, ZNF765, TMEM192, CYB5R5, ZNF493, ZNF442, ZNF101, ZNF675, ZNF557, IGSF10, ZNF611, EYA3, ASCC1,
NBPF3, IL12RB2, FUT2, ZNF630, NFX1, KLF8, CYB5A, SLC16A7, ZNF571, ACSF3, ZNF621, SH2D3A, MCOLN2, ZNF506, ZNF26, RP11-848P1.9, FAR2P1, MX2, CCDC144NL, HELB, RBM28, LINC02210, USP33, ANKRD13C-DT, OPHN1,
MARVELD2, TCEANC2, FTO, ZNF793, NSUN4, OCLN, GSDMB, ZSCAN30, SFT2D2, SLC35E3, ZNF19, VPS53, GK5, ERVW-1, TOGARAM2, SLC19A3, ZNF761, CRYBB2P1, CTD-2554C21.2, ZNF585A, MOSPD2, RP11-52B19.10, SCIMP, OR2A9P, ZNF320,
ZNF396, ZNF66, WTIP, MPV17L, USP8, NEDD4, ZNF829, REL, CTD-3088G3.8, ZNF701, ZNF480, RAD51D, ANKRD20A19P, SIRAL2, APOL4, PCDHA4, TMC2, MTO1, GTF2IP20, C4orf36, KATNAL2, TFPI, IL1RAP, NBPF1, HYKK,
ARHGAP28, CYB5R4, TPH2, DBT, SLFN13, POU2AF1, ZDHHC15, MYORG, USP25, ALG11, NUDT9, AC079753.4, NBPF9, FAM221A, CTCFL, ADGRE2, ANKLE1, FAR2P4, CRIPAK, SMG1P7, AC073065.3, PXMP4, RPL3L, CSPG4P12, L2HGDH,
RFX2, MORC4, ANKEF1, LINC02898, PPP5D1P, PGBD2, MTRFR, PNLIPRP1, PTGES3L, AC009299.4, NXNL2, HHLA2, TMEM116, C8orf34, ACSM2B, TFIP11, CCDC122, CLEC4E, APOB, ZKSCAN3, ITK, DYNAP, AL023806.1, RP11-504P24.3, ZNF670-ZNF695,
RSPRY1, EFHC1, HERC2P5, GNRHR2, TPTEP1, CDH26, INO80C, FBXO24, SLC38A6, HERC2P8, HHLA1, SHISA9, RHEX, MOGAT3, CLN5, VWA3B, PMM2, HMGN5, GSTO2, HLA-F, RP11-159F24.2, USP41P, SHISAL2A, ZNF226, ZNF519,
FAM169BP, CCDC125, B4GALNT2, SLC35A3, C3orf62, CECR7, ZSCAN5A, SLC9A4, P2RX4, SPINK1, MYLK3, CCDC30, RP11-1023L17.2, REXO1L1P, B4GALT4, RP11-153M7.3, TRIM73, ARL17A, CFAP92, SAMHD1, ZNF566, UGT2B15, MTCO1P1, LIMS3, TRPV3,
TBC1D8B, FBXO15, HLA-L, RNF125, VNN3P, ZNF429, DNAJC10, MS4A10, MGAT4C, SHC4, SRGAP2C, PPIAL4G, SLC14A2, TMEM182, NMNAT1, CPN2, IQANK1, C10orf53, CRIPTO, ACKR2, OLA1P3, DNAH3, ASPA, ZNF431, S100A7A,
TMEM212, CFAP69, DUXAP9, BX004987.1, IKZF3, ACSM2A, KLHL33, RP11-307A17.2, XAF1, TAC4, SLC44A3-AS1, ZNF773, SRD5A1, AKR1B15, RP3-454G6.2, KLRD1, LHFPL5, FAM47E, ROCK1P1, NECTIN4-AS1, SCGB3A2, OPA3, POTEC, AL354828.1, GOSR1,
CYSLTR1, PRSS16, KCNJ15, ALPK1, PARP15, SYT15, FAM153B, MYCBPAP, CD1A, ATP5MGL, RPL23AP7, MTND5P32, MUC3A, ZNF546, CTD-2542C24.2, MACC1, AL596220.1, MTCO3P31, ZNF570, FAM120C, CHST12, ATP9B, KLK2, CTC-281F24.3, NKAP
